Organism: Drosophila melanogaster
Source: Gene Ontology annotations
Aspect: molecular function
Evidence codes: IEA electronic annotation; ISS sequence or structural similarity

Genes annotated directly (3):
- CG7059 (uncharacterized protein): enables, IEA
- Pglym78 (Phosphoglyceromutase 78): enables, IEA; ISS
- Pglym87 (Phosphoglyceromutase 87): enables, IEA; ISS

GO term: bisphosphoglycerate mutase activity
Catalysis of the reaction: 3-phospho-D-glyceroyl phosphate = 2,3-bisphospho-D-glycerate.
Identifier: GO:0004082
Parent terms: is a intramolecular phosphotransferase activity
